# mmu-miR-32

Organism: Mus musculus
Source: miRecords validated targets

Validated targets (1):
- Enpp6 (ectonucleotide pyrophosphatase/phosphodiesterase 6): PMID 20035504
